thrombophilia due to thrombin defect
Homo sapiens, DISEASES (Jensen lab), knowledge channel; confidence from 1 to 5

A thrombophilia characterized by recurrent thrombophilia that has material basis in heterozygous mutation in F2 on chromosome 11p11.2.

Identifier: DOID:0111907
Synonyms: hyperprothrombinemia; prothrombin G20210a thrombophilia; prothrombin-related thrombophilia; prothrombin thrombophilia; THPH1; thrombophilia due to factor 2 defect
Parent terms: is a autosomal dominant disease; is a thrombophilia

Genes annotated directly (1):
- F2 (coagulation factor II, thrombin): confidence 5, MedlinePlus
